# Blepharitis

Organism: Homo sapiens
Source: Human Phenotype Ontology gene annotations

Inflammation of the eyelids.

Genes with this phenotype in their diseases (62):
- TYMS (thymidylate synthetase): Dyskeratosis congenita (ORPHA:1775, occasional)
- ERCC3 (ERCC excision repair 3, TFIIH core complex helicase subunit): Xeroderma pigmentosum (ORPHA:910, occasional)
- WRAP53 (WD repeat containing antisense to TP53): Dyskeratosis congenita (ORPHA:1775, occasional)
- PLXND1 (plexin D1): Moebius syndrome (ORPHA:570, occasional)
- HDAC8 (histone deacetylase 8): Cornelia de Lange syndrome (ORPHA:199, frequent)
- SDR9C7 (short chain dehydrogenase/reductase family 9C member 7): Lamellar ichthyosis (ORPHA:313, occasional)
- ACD (ACD shelterin complex subunit and telomerase recruitment factor): Dyskeratosis congenita (ORPHA:1775, occasional)
- CTC1 (CST telomere replication complex component 1): Dyskeratosis congenita (ORPHA:1775, occasional)
- EXTL3 (exostosin like glycosyltransferase 3): immunoskeletal dysplasia with neurodevelopmental abnormalities (OMIM:617425, 1/3)
- CST6 (cystatin E/M): ectodermal dysplasia 15, hypohidrotic/hair type (OMIM:618535, 2/2)
- ERCC4 (ERCC excision repair 4, endonuclease catalytic subunit): Xeroderma pigmentosum (ORPHA:910, occasional)
- TERC (telomerase RNA component): Dyskeratosis congenita (ORPHA:1775, occasional)
- ALOXE3 (arachidonate epidermal lipoxygenase 3): Lamellar ichthyosis (ORPHA:313, occasional)
- ADAM17 (ADAM metallopeptidase domain 17): inflammatory skin and bowel disease, neonatal, 1 (OMIM:614328, 2/2); Neonatal erythroderma-autoinflammation-inflammatory bowel disease syndrome (ORPHA:294023, frequent)
- MBTPS2 (membrane bound transcription factor peptidase, site 2): Ichthyosis follicularis-alopecia-photophobia syndrome (ORPHA:2273, occasional); keratosis follicularis spinulosa decalvans, X-linked (OMIM:308800); Olmsted syndrome, X-linked (OMIM:300918); 1 more
- NIPAL4 (NIPA like domain containing 4): Lamellar ichthyosis (ORPHA:313, occasional)
- PIGN (phosphatidylinositol glycan anchor biosynthesis class N): Multiple congenital anomalies-hypotonia-seizures syndrome (ORPHA:280633, occasional)
- SPINK5 (serine peptidase inhibitor Kazal type 5): Netherton syndrome (OMIM:256500, 3/3)
- IKZF2 (IKAROS family zinc finger 2): ICHAD syndrome (OMIM:621234, 1/1)
- XPA (XPA, DNA damage recognition and repair factor): Xeroderma pigmentosum (ORPHA:910, occasional)
- SLC39A4 (solute carrier family 39 member 4): Acrodermatitis enteropathica (ORPHA:37, frequent)
- PARN (poly(A)-specific ribonuclease): Dyskeratosis congenita (ORPHA:1775, occasional)
- SMC3 (structural maintenance of chromosomes 3): Cornelia de Lange syndrome (ORPHA:199, frequent)
- MAU2 (MAU2 sister chromatid cohesion factor): Cornelia de Lange syndrome (ORPHA:199, frequent)
- LRP1 (LDL receptor related protein 1): Keratosis follicularis spinulosa decalvans (ORPHA:2340, occasional)
- TGM1 (transglutaminase 1): Lamellar ichthyosis (ORPHA:313, occasional)
- TBX4 (T-box transcription factor 4): 17q23.1q23.2 microdeletion syndrome (ORPHA:261279, occasional)
- TP63 (tumor protein p63): ankyloblepharon-ectodermal defects-cleft lip/palate syndrome (OMIM:106260); ectrodactyly, ectodermal dysplasia, and cleft lip-palate syndrome 3 (OMIM:604292); Limb-mammary syndrome (ORPHA:69085, occasional); 1 more
- TINF2 (TERF1 interacting nuclear factor 2): Dyskeratosis congenita (ORPHA:1775, occasional)
- SAT1 (spermidine/spermine N1-acetyltransferase 1): Keratosis follicularis spinulosa decalvans (ORPHA:2340, occasional)
- NOP10 (NOP10 ribonucleoprotein): Dyskeratosis congenita (ORPHA:1775, occasional)
- NHP2 (NHP2 ribonucleoprotein): Dyskeratosis congenita (ORPHA:1775, occasional)
- SULT2B1 (sulfotransferase family 2B member 1): Lamellar ichthyosis (ORPHA:313, occasional)
- SMC1A (structural maintenance of chromosomes 1A): Cornelia de Lange syndrome (ORPHA:199, frequent)
- REV3L (REV3 like, DNA directed polymerase zeta catalytic subunit): Moebius syndrome (ORPHA:570, occasional)
- PLCD1 (phospholipase C delta 1): Leukonychia totalis (ORPHA:2387, frequent)
- ASPRV1 (aspartic peptidase retroviral like 1): Lamellar ichthyosis (ORPHA:313, occasional)
- ST14 (ST14 transmembrane serine protease matriptase): autosomal recessive congenital ichthyosis 11 (OMIM:602400, 1/1)
- XPC (XPC complex subunit, DNA damage recognition and repair factor): Xeroderma pigmentosum (ORPHA:910, occasional)
- RTEL1 (regulator of telomere elongation helicase 1): Dyskeratosis congenita (ORPHA:1775, occasional)
- CACHD1 (cache domain containing 1): Davis-Wells syndrome (OMIM:621566, 1/4)
- WAS (WASP actin nucleation promoting factor): Wiskott-Aldrich syndrome (ORPHA:906, occasional)
- ABCA12 (ATP binding cassette subfamily A member 12): Lamellar ichthyosis (ORPHA:313, occasional)
- TRAF3IP2 (TRAF3 interacting protein 2): candidiasis, familial, 8 (OMIM:615527, 1/2)
- BRD4 (bromodomain containing 4): Cornelia de Lange syndrome (ORPHA:199, frequent)
- ARPC1B (actin related protein 2/3 complex subunit 1B): platelet abnormalities with eosinophilia and immune-mediated inflammatory disease (OMIM:617718, 1/3)
- DDB2 (damage specific DNA binding protein 2): Xeroderma pigmentosum (ORPHA:910, occasional)
- MSMO1 (methylsterol monooxygenase 1): microcephaly-congenital cataract-psoriasiform dermatitis syndrome (OMIM:616834, 1/1)
- DKC1 (dyskerin pseudouridine synthase 1): dyskeratosis congenita, X-linked (OMIM:305000); Dyskeratosis congenita (ORPHA:1775, occasional)
- TERT (telomerase reverse transcriptase): Dyskeratosis congenita (ORPHA:1775, occasional)
- ERCC2 (ERCC excision repair 2, TFIIH core complex helicase subunit): Xeroderma pigmentosum (ORPHA:910, occasional)
- LIPN (lipase family member N): Lamellar ichthyosis (ORPHA:313, occasional)
- USB1 (U6 snRNA biogenesis phosphodiesterase 1): poikiloderma with neutropenia (OMIM:604173); Dyskeratosis congenita (ORPHA:1775, occasional)
- CYP4F22 (cytochrome P450 family 4 subfamily F member 22): Lamellar ichthyosis (ORPHA:313, occasional)
- GJB6 (gap junction protein beta 6): Clouston syndrome (OMIM:129500)
- NPM1 (nucleophosmin 1): Dyskeratosis congenita (ORPHA:1775, occasional)
- ATP2A2 (ATPase sarcoplasmic/endoplasmic reticulum Ca2+ transporting 2): Darier disease (ORPHA:218, frequent)
- ERCC5 (ERCC excision repair 5, endonuclease): Xeroderma pigmentosum (ORPHA:910, occasional)
- ALDH3A2 (aldehyde dehydrogenase 3 family member A2): Sjögren-Larsson syndrome (ORPHA:816, very rare)
- ALOX12B (arachidonate 12-lipoxygenase, 12R type): Lamellar ichthyosis (ORPHA:313, occasional)
- NIPBL (NIPBL cohesin loading factor): Cornelia de Lange syndrome (ORPHA:199, frequent)
- RAD21 (RAD21 cohesin complex component): Cornelia de Lange syndrome (ORPHA:199, frequent)

Further genes annotated to more specific terms (5):
GATA1, GJB2, SREBF1, UROD, UROS

Identifier: HP:0000498
Synonyms: Cellulitis of eyelids; Inflammation of eyelids
Parent terms: is a Abnormal eyelid morphology; is a Inflammatory abnormality of the eye
Child terms with annotated genes: Posterior blepharitis (7)
